# Aebp2 (AE binding protein 2)

Organism: Mus musculus
Source: RegNetwork

Targets (4):
- Ezh2 (enhancer of zeste 2 polycomb repressive complex 2 subunit)
- Ezh1 (enhancer of zeste 1 polycomb repressive complex 2 subunit)
- Eed (embryonic ectoderm development)
- Jarid2 (jumonji and AT-rich interaction domain containing 2)
